RNA-dependent DNA biosynthetic process (GO:0006278)
Caenorhabditis elegans, WormEnrichr library Coexpression Predicted GO Biological Process 2018

Set type: genes predicted for the term from their co-expression with genes already linked to it

Genes (126):
- act-2 (Actin-2)
- apc-1 (Anaphase-promoting complex subunit 1)
- aptf-3 (Transcription factor AP-2 C-terminal domain-containing protein)
- ari-1.3 (RBR-type E3 ubiquitin transferase)
- ari-1.4 (Ariadne domain-containing protein;RBR-type E3 ubiquitin transferase)
- athp-2 (Bromodomain adjacent to zinc finger domain protein 1A)
- bath-42 (BTB and MATH domain-containing protein 42)
- bub-3 (Mitotic checkpoint protein bub-3)
- C27F2.10 (PCI domain-containing protein 2 homolog)
- capg-2 (CAP-G condensin subunit)
- cdk-1 (Cyclin-dependent kinase 1)
- cec-3 (Chromo domain-containing protein cec-3)
- cfp-1 (CXXC-type zinc finger protein 1)
- cid-1 (4Fe-4S ferredoxin-type domain-containing protein)
- cku-70 (Ku domain-containing protein)
- csn-3 (COP9 signalosome complex subunit 3)
- ctf-4 (WDHD1/CFT4 second beta-propeller domain-containing protein)
- czw-1 (Centromere/kinetochore protein zw10 homolog)
- ddx-17 (RNA helicase)
- drh-3 (Helicase ATP-binding domain-containing protein)
- drsh-1 (Ribonuclease 3)
- dscc-1 (Sister chromatid cohesion protein DCC1)
- dsh-2 (DiSHevelled related)
- efl-1 (E2F/DP family winged-helix DNA-binding domain-containing protein)
- ergo-1 (Piwi domain-containing protein;Piwi-like protein ergo-1)
- eri-1 (3'-5' exonuclease eri-1)
- eri-5 (Protein kinase domain-containing protein;Tudor domain-containing protein)
- F13B12.1 (IWS1-like protein)
- F40F8.11 (NADAR domain-containing protein)
- F56F11.4 (AAA+ ATPase domain-containing protein)
- fbxl-2 (F-box domain-containing protein)
- fcp-1 (RNA polymerase II subunit A C-terminal domain phosphatase)
- fem-3 (Sex-determination protein fem-3)
- flh-1 (FLYWCH transcription factor 1)
- fzy-1 (WD repeat-containing protein fzy-1)
- gad-1 (Gastrulation defective protein 1)
- gld-3 (Defective in germ line development protein 3)
- gon-4 (GON-4-like protein)
- gpaa-1 (Chitin synthase;GPI transamidase component GAA1;GlycosylPhosphatidylinositol Anchor Attachment 1 homolog)
- H35B03.2 (Ribonuclease P protein subunit p30)
- hcf-1 (Host cell factor homolog hcf-1)
- him-10 (Kinetochore protein Nuf2 homolog)
- him-17 (High Incidence of Males (increased X chromosome loss))
- hira-1 (Protein HIRA;Protein HIRA-like C-terminal domain-containing protein)
- hsr-9 (Protein hsr-9)
- ifet-1 (Translational repressor ifet-1)
- ify-1 (Securin-like protein)
- imb-2 (Importin N-terminal domain-containing protein)
- imp-1 (IntraMembrane Protease (IMPAS) family)
- isw-1 (Chromatin-remodeling complex ATPase chain isw-1)
- isy-1 (Protein isy-1)
- kle-2 (Condensin-2 complex subunit kle-2)
- lex-1 (Tat-binding homolog 7)
- lig-1 (DNA ligase 1)
- lin-35 (Retinoblastoma-like protein homolog lin-35)
- lin-53 (putative histone-binding protein lin-53)
- lmn-1 (Lamin-1)
- lrr-1 (PIF1/LRR1 pleckstrin homology domain-containing protein)
- M18.3 (Asparagine synthetase domain-containing protein)
- mcm-10 (Protein MCM10 homolog)
- mcm-4 (DNA replication licensing factor mcm-4)
- mcm-7 (DNA replication licensing factor MCM7)
- meg-4 (J domain-containing protein)
- mett-10 (U6 small nuclear RNA (adenine-(43)-N(6))-methyltransferase)
- mlh-1 (DNA mismatch repair protein S5 domain-containing protein)
- mog-1 (putative pre-mRNA-splicing factor ATP-dependent RNA helicase mog-1)
- mre-11 (Double-strand break repair protein mre-11)
- msh-2 (DNA mismatch repair proteins mutS family domain-containing protein)
- nasp-2 (Tetratricopeptide SHNi-TPR domain-containing protein)
- ndc-80 (Kinetochore protein ndc-80)
- nop-1 (Pseudocleavage protein nop-1)
- npp-10 (Nuclear pore complex protein Nup98)
- npp-15 (Nuclear pore complex protein 15)
- npp-19 (Nucleoporin NUP35)
- npp-2 (Nuclear pore complex protein Nup85)
- npp-5 (Nuclear pore complex protein 5)
- nrde-4 (ANK_REP_REGION domain-containing protein)
- orc-5 (Origin recognition complex subunit 5 C-terminal domain-containing protein)
- pafo-1 (RNA polymerase II-associated factor 1 homolog)
- pash-1 (DRBM domain-containing protein)
- patr-1 (Protein PAT1 homolog 1)
- pcn-1 (Proliferating cell nuclear antigen)
- pgs-1 (CDP-diacylglycerol--glycerol-3-phosphate 3-phosphatidyltransferase)
- plk-1 (Serine/threonine-protein kinase plk-1)
- plrg-1 (Pleiotropic regulator 1)
- pold-1 (DNA polymerase delta catalytic subunit)
- pri-1 (DNA primase small subunit)
- prp-31 (U4/U6 small nuclear ribonucleoprotein Prp31)
- prps-1 (ribose-phosphate diphosphokinase)
- rad-51 (DNA repair protein RAD51 homolog)
- ran-1 (GTP-binding nuclear protein ran-1)
- rcor-1 (REST corepressor rcor-1)
- rcq-5 (ATP-dependent DNA helicase)
- rde-8 (RNase NYN domain-containing protein)
- rfc-4 (Replication factor C subunit 4)
- rnh-2 (Ribonuclease H2 subunit A)
- rnr-1 (Ribonucleoside-diphosphate reductase large subunit)
- rnr-2 (Ribonucleoside-diphosphate reductase small chain)
- row-1 (C2H2-type domain-containing protein)
- rpa-1 (putative replication factor A 73 kDa subunit)
- rsa-1 (Serine/threonine-protein phosphatase 2A regulatory subunit rsa-1)
- san-1 (BUB1 N-terminal domain-containing protein)
- sel-10 (F-box/WD repeat-containing protein sel-10)
- skp-1 (mammalian SKIP (Ski interacting protein) homolog)
- slc-17.2 (putative transporter slc-17.2)
- slx-1 (Structure-specific endonuclease subunit SLX1 homolog)
- smg-4 (UPF3 domain-containing protein)
- smn-1 (Tudor domain-containing protein)
- spd-5 (Spindle-defective protein 5)
- spt-16 (FACT complex subunit spt-16)
- sun-1 (Sun domain-containing protein 1)
- sut-6 (FHA domain-containing protein)
- syf-3 (Pre-mRNA-splicing factor Syf1/CRNKL1-like C-terminal HAT-repeats domain-containing protein)
- T16G12.6 (Exportin-T)
- tdp-1 (Tar DNA-binding protein homolog 1)
- tftc-3 (TPR_REGION domain-containing protein)
- tim-1 (Protein timeless homolog)
- toe-2 (Target of ERK kinase mpk-1)
- tsp-12 (Tetraspanin-12)
- ubc-7 (putative ubiquitin-conjugating enzyme E2 7)
- ubq-1 (Ubiquitin-related)
- vps-39 (CNH domain-containing protein;Vacuolar protein sorting-associated protein 39 homolog)
- wdr-5.1 (WD repeat-containing protein wdr-5.1)
- xpo-7 (Exportin-7)
- zen-4 (Kinesin-like protein)
- zhp-3 (Zip homologous protein 3)
